# hypotrichosis

Organism: Homo sapiens
Source: Alliance of Genome Resources disease annotations
Evidence codes: IAGP association of genotype and phenotype; IEA electronic annotation

A hair disease that is characterized by sparse hair on the scalp resulting from abnormal hair follicle development and has material basis in mutations in proteins involved in hair growth, division or proliferation of cells within hair follicles.

Associated genes (4):
- DSG4 (desmoglein 4): implicated via orthology, IEA based on Dsg4 (Rno) | implicated, IAGP PMID:15191570
- POC1A (POC1 centriolar protein A): implicated, IAGP
- ADAM17 (ADAM metallopeptidase domain 17): implicated, IAGP
- DSC3 (desmocollin 3): implicated, IAGP

Further genes annotated to more specific terms (79):
- GJA1 (gap junction protein alpha 1)
- ESR2 (estrogen receptor 2)
- CCHCR1 (coiled-coil alpha-helical rod protein 1)
- LPAR6 (lysophosphatidic acid receptor 6)
- DPH2 (diphthamide biosynthesis 2)
- EPS8L3 (EPS8 signaling adaptor L3)
- CDSN (corneodesmosin)
- KDM5A (lysine demethylase 5A)
- AHSG (alpha 2-HS glycoprotein)
- HRURF (HR upstream open reading frame)
- ANTXR1 (ANTXR cell adhesion molecule 1)
- CDH3 (cadherin 3)
- FAR2 (fatty acyl-CoA reductase 2)
- KRT74 (keratin 74)
- ST14 (ST14 transmembrane serine protease matriptase)
- HLA-B (major histocompatibility complex, class I, B)
- HLA-DQA1 (major histocompatibility complex, class II, DQ alpha 1)
- EHMT2 (euchromatic histone lysine methyltransferase 2)
- HDAC2 (histone deacetylase 2)
- WNT10A (Wnt family member 10A)
- KRT71 (keratin 71)
- IGF1 (insulin like growth factor 1)
- SHOC2 (SHOC2 leucine rich repeat scaffold protein)
- IL1RN (interleukin 1 receptor antagonist)
- DCAF17 (DDB1 and CUL4 associated factor 17)
- KRT25 (keratin 25)
- LIPH (lipase H)
- IL18 (interleukin 18)
- IL2 (interleukin 2)
- ZPR1 (ZPR1 zinc finger)
- EDNRA (endothelin receptor type A)
- CLDN1 (claudin 1)
- EDARADD (EDAR associated via death domain)
- NFKBIA (NFKB inhibitor alpha)
- KDM4C (lysine demethylase 4C)
- TRAF6 (TNF receptor associated factor 6)
- FOXN1 (forkhead box N1)
- IKBKG (inhibitor of nuclear factor kappa B kinase regulatory subunit gamma)
- VDR (vitamin D receptor)
- SOX18 (SRY-box transcription factor 18)
- KDM1A (lysine demethylase 1A)
- DNMT1 (DNA methyltransferase 1)
- IL4 (interleukin 4)
- BDNF (brain derived neurotrophic factor)
- HDAC7 (histone deacetylase 7)
- TPMT (thiopurine S-methyltransferase)
- KRT14 (keratin 14)
- NOTCH4 (notch receptor 4)
- RPL21 (ribosomal protein L21)
- PPP1CB (protein phosphatase 1 catalytic subunit beta)
- C3orf52 (chromosome 3 open reading frame 52)
- PTPN22 (protein tyrosine phosphatase non-receptor type 22)
- LEF1 (lymphoid enhancer binding factor 1)
- TRPV3 (transient receptor potential cation channel subfamily V member 3)
- HLA-DQB1 (major histocompatibility complex, class II, DQ beta 1)
- HTRA1 (HtrA serine peptidase 1)
- ALX4 (ALX homeobox 4)
- SNRPE (small nuclear ribonucleoprotein polypeptide E)
- SREBF1 (sterol regulatory element binding transcription factor 1)
- CTLA4 (cytotoxic T-lymphocyte associated protein 4)
- KDM4B (lysine demethylase 4B)
- PRSS8 (serine protease 8)
- KDM4A (lysine demethylase 4A)
- KDF1 (keratinocyte differentiation factor 1)
- DPH1 (diphthamide biosynthesis 1)
- MX1 (MX dynamin like GTPase 1)
- HR (HR lysine demethylase and nuclear receptor corepressor)
- DPH5 (diphthamide biosynthesis 5)
- CST6 (cystatin E/M)
- SMARCA4 (SWI/SNF related BAF chromatin remodeling complex subunit ATPase 4)
- RBM28 (RNA binding motif protein 28)
- EDA (ectodysplasin A)
- APCDD1 (APC down-regulated 1)
- LSS (lanosterol synthase)
- SMARCA2 (SWI/SNF related BAF chromatin remodeling complex subunit ATPase 2)
- MBTPS2 (membrane bound transcription factor peptidase, site 2)
- ODC1 (ornithine decarboxylase 1)
- EDAR (ectodysplasin A receptor)
- HDAC1 (histone deacetylase 1)

Identifier: DOID:4535
Synonyms: Hypotrichoses
Parent terms: is a hair disease
Child terms with annotated genes: autosomal recessive congenital ichthyosis 11 (1); hypotrichosis 15 (1); diphthamide deficiency syndrome (3); hypotrichosis 14 (1); Nicolaides-Baraitser syndrome (2); hypotrichosis 1 (2); hypotrichosis 2 (1); hypotrichosis 3 (1); hypotrichosis 4 (2); hypotrichosis 5 (1); hypotrichosis 6 (1); hypotrichosis 7 (1); hypotrichosis 8 (1); hypotrichosis 11 (1); hypotrichosis 12 (1); hypotrichosis 13 (1); congenital hypotrichosis with juvenile macular dystrophy (1); hypotrichosis-lymphedema-telangiectasia syndrome (1); autosomal recessive woolly hair 3 (1); Schopf-Schulz-Passarge syndrome (1); hypohidrotic ectodermal dysplasia (9); alopecia (54)
